Motor Cortex-cross-species cluster-Lamp5+ GABAergic Neuron 2
Homo sapiens, Enrichr library Azimuth 2023

Set type: marker genes of a cell type
Resource: https://azimuth.hubmapconsortium.org/

Genes (9):
PKP2, NXPH2, LAMP5, FBXL7, PTPRG, TOX, NCAM2, HAPLN1, NTNG1
